Organism: Caenorhabditis elegans
Source: Gene Ontology annotations
Aspect: molecular function
Evidence codes: NAS non-traceable author statement

Genes annotated directly (1):
- snf-6 (Sodium-dependent acetylcholine transporter): enables, NAS PMID:15318222

GO term: neurotransmitter:sodium symporter activity
Enables the transfer of a solute or solutes from one side of a membrane to the other according to the reaction: neurotransmitter(out) + Na+(out) = neurotransmitter(in) + Na+(in).
Identifier: GO:0005328
Synonyms: sodium/neurotransmitter symporter activity
Parent terms: is a neurotransmitter transmembrane transporter activity; is a solute:sodium symporter activity
